# hemoglobin complex

Organism: Rattus norvegicus
Source: Gene Ontology annotations
Aspect: cellular component
Evidence codes: IBA biological aspect of ancestor; IDA direct assay; IEA electronic annotation; ISO sequence orthology; ISS sequence or structural similarity

An iron-containing, oxygen carrying complex. In vertebrates it is made up of two pairs of associated globin polypeptide chains, each chain carrying a noncovalently bound heme prosthetic group.

Genes annotated directly (9):
- Hbe1 (hemoglobin subunit epsilon 1): part of, IDA PMID:8882731; IEA; ISO
- Hbb-bs (hemoglobin, beta adult s chain): part of, IEA; ISO
- Hbg1 (hemoglobin subunit gamma 1): part of, IDA PMID:8882731; IEA; ISO
- Hbq1b (hemoglobin subunit theta 1B): part of, IEA
- ENSRNOG00000070249: part of, IEA; IBA
- Hba-a3 (hemoglobin alpha, adult chain 3): part of, IDA PMID:4429672; IEA
- Hbe2 (hemoglobin, epsilon 2): part of, IDA PMID:8882731; IEA; ISO
- Hbz (hemoglobin subunit zeta): part of, IEA; IBA; ISO
- Hbb-b1 (hemoglobin, beta adult major chain): part of, IDA PMID:242324; IEA; IBA; ISO

Genes annotated directly: part of, IEA; IBA; ISS; ISO (5):
- Hba-a2 (hemoglobin alpha, adult chain 2)
- Hbbl1 (hemoglobin subunit beta like 1)
- Hba-a1 (hemoglobin alpha, adult chain 1)
- Hbb-b2 (hemoglobin, beta adult minor chain)
- Hbb-bt (hemoglobin, beta adult t chain)

Identifier: GO:0005833
Synonyms: haemoglobin complex
Parent terms: is a protein-containing complex; part of cytosol
